GO term: establishment of protein localization to plasma membrane
Species: Saccharomyces cerevisiae S288C
Database: Gene Ontology annotations
Description: The directed movement of a protein to a specific location in a plasma membrane.
Identifier: GO:0061951
Parent terms: is a establishment of protein localization to membrane
Child terms with annotated genes: Golgi to plasma membrane protein transport (12); endosome to plasma membrane protein transport (4)
Aspect: biological process
Evidence codes: IMP mutant phenotype

Genes annotated directly (1):
- STE4 (G protein subunit beta): involved in, IMP (part of response to pheromone triggering conjugation with cellular fusion; has input STE5) PMID:9732267

Further genes annotated to more specific terms (16):
- ARL1 (Arf family GTPase ARL1)
- ARL3 (Arf family GTPase ARL3)
- CDC48 (AAA family ATPase CDC48)
- COF1 (cofilin)
- CSR1 (Csr1p)
- GCS1 (GTPase-activating protein GCS1)
- IMH1 (Imh1p)
- IST1 (Ist1p)
- NPL4 (nuclear protein localization protein 4)
- PDR17 (phosphatidylinositol transporter)
- SEC14 (phosphatidylinositol/phosphatidylcholine transfer protein SEC14)
- SEC18 (AAA family ATPase SEC18)
- SFH5 (Sfh5p)
- SYS1 (Sys1p)
- VPS35 (retromer subunit VPS35)
- VPS74 (Vps74p)
